microRNA set: animal organ formation (GO:0048645)
Species: Mus musculus
Database: miEAA, GO Annotations indirect mature

microRNAs (21):
- mmu-miR-410-3p
- mmu-miR-181a-5p
- mmu-miR-1264-3p
- mmu-miR-3473a
- mmu-miR-185-5p
- mmu-miR-31-5p
- mmu-miR-126a-5p
- mmu-miR-882
- mmu-miR-1943-5p
- mmu-miR-17-5p
- mmu-miR-669a-3p
- mmu-miR-344d-3p
- mmu-miR-425-5p
- mmu-miR-124-3p
- mmu-miR-669o-3p
- mmu-miR-20a-5p
- mmu-miR-344e-3p
- mmu-miR-503-5p
- mmu-miR-669a-3-3p
- mmu-miR-1912-3p
- mmu-miR-210-3p
